# C5L2 anaphylatoxin chemotactic receptor binding

Organism: Macaca mulatta
Source: Gene Ontology annotations
Aspect: molecular function
Evidence codes: IEA electronic annotation

Binding to a C5L2 anaphylatoxin chemotactic receptor.

Genes annotated directly (1):
- C3 (complement C3): enables, IEA

Identifier: GO:0031715
Parent terms: is a C5a anaphylatoxin chemotactic receptor binding
